Organism: Homo sapiens
Source: Harmonizome dataset COMPARTMENTS Text-mining Protein Localization Evidence Scores
Set type: cellular component
Association: protein-cellular component associations from automated text-mining of biomedical literature
Measurement: association by text-mining

Genes (32):
SETD1A WDR82 ASH2L SETD1B WDR5 H3-7 H3-3B H3-3A CXXC1 DPY30 KMT2B RBBP5 H2BC26 H2BC9 H2BC18 H2BC5 H2BC4 H2BC7 H2BC1 SPO11 TET2 SETD7 NAB2 KDM6A TCEA1
RTF1 HCFC1 ING1 CHD1 SIN3A HNMT NXF1

Gene set: set1c/compass complex
A conserved protein complex that catalyzes methylation of histone H3. In Saccharomyces the complex contains Shg1p, Sdc1p, Swd1p, Swd2p, Swd3p, Spp1p, Bre2p, and the trithorax-related Set1p; in mammals it contains the catalytic subunit (SETD1A or SETD1B), WDR5, WDR82, RBBP5, ASH2L/ASH2, CXXC1/CFP1, HCFC1 and DPY30. (Gene Ontology, GO_0048188)
